Set: PMC7600388 F1
Species: Homo sapiens
Database: Enrichr library PFOCR Pathways 2023
Study: PMC7600388
Set type: genes read from a pathway figure of a published paper
Resource: https://pfocr.wikipathways.org/

Genes (10):
- PPARA (peroxisome proliferator activated receptor alpha)
- ANGPTL8 (angiopoietin like 8)
- LDLR (low density lipoprotein receptor)
- TRB (T cell receptor beta locus)
- TG (thyroglobulin)
- FASN (fatty acid synthase)
- ANGPTL3 (angiopoietin like 3)
- PNPLA3 (patatin like domain 3, 1-acylglycerol-3-phosphate O-acyltransferase)
- FGF21 (fibroblast growth factor 21)
- PCSK9 (proprotein convertase subtilisin/kexin type 9)
